Relations of Homo sapiens NPY in MSigDB transcription factor motif sets, through Pathway Commons

NPY has its expression controlled by ELF2; FOXA1; JUN; MAZ; SP1.